regulation of actin filament organization
Rattus norvegicus, Gene Ontology annotations

Any process that modulates the frequency, rate or extent of actin filament organization.

Identifier: GO:0110053
Parent terms: is a regulation of actin cytoskeleton organization; is a regulation of supramolecular fiber organization
Regulates: regulates actin filament organization
Child terms with annotated genes: regulation of actin polymerization or depolymerization (152); regulation of actin filament bundle assembly (117); regulation of actin nucleation (30)
Aspect: biological process
Evidence codes: IDA direct assay; IEA electronic annotation; IMP mutant phenotype; ISO sequence orthology; ISS sequence or structural similarity

Genes annotated directly (12):
- C9orf72 (C9orf72, member of C9orf72-SMCR8 complex): involved in, ISS; IEA; ISO
- Csf3 (colony stimulating factor 3): involved in, IEA; ISO
- Evl (Enah/Vasp-like): involved in, IEA
- Gja1 (gap junction protein, alpha 1): involved in, IMP PMID:26678449
- Hax1 (HCLS1 associated protein X-1): involved in, IEA; ISO
- Inppl1 (inositol polyphosphate phosphatase-like 1): involved in, ISS; ISO
- Map3k1 (mitogen-activated protein kinase kinase kinase 1): involved in, IEA
- Myh9 (myosin, heavy chain 9): involved in, IMP PMID:23354122
- Pfn1 (profilin 1): involved in, IEA
- Pik3ca (phosphatidylinositol-4,5-bisphosphate 3-kinase, catalytic subunit alpha): involved in, IEA; ISO
- Rgs4 (regulator of G-protein signaling 4): involved in, IDA PMID:9918533
- Xirp2 (xin actin-binding repeat containing 2): involved in, ISS; ISO

Further genes annotated to more specific terms (255):
Ccl11, Tmod3, Asap3, Arfgef1, Clasp1, Mir138-2, Tmod1, Cdc42ep1, Ap1ar, Bag4, Rock2, Mlst8, Rhoc, Ptger4, Pak2, Arap1, Tmsb4x, Prex1, Serpinf2, Capza2, Arhgap35, Pxn, Lmod1, Add3, Cgnl1,
Mir20a, Capn1, Gba2, Sh3bp1, Actg1, Bin1, Mrtfa, Ppm1e, Pak3, Sema5a, Pick1, Pecam1, Pfn3, Tpm1, Slit2, Washc5, Carmil1, Twf2, Synpo2, Tlr2, Rapgef3, Capza3, Cfl1, Nf2, Rdx,
Limch1, Alms1, Tgfbr1, Arfip2, Arhgef18, Kank4, Cdc42ep4, Vil1, Ctnna2, Ccl21, Cyria, Actg1l1, Avil, Rhoa, Gsn, Plekhh2, Arhgap40, Mk1, Sh3pxd2b, Hcls1, Mkks, Cracd, Fchsd2, Ppfia1, Cit,
Lpar1, Myadm, Lmod3, Rab40b, Nphs1, Fer, Tmod4, Arpc5l, Rhpn2, Fhod3, Capzb, Arhgef10, Tmsb15b2, Arhgap18, Arhgap6, Myoc, Smad3, Ptk2b, Id1, Washc1, Rictor, Bbs4, Coro1b, F11r, Nckap1l,
Limk1, Braf, Naa80, Arfip1, Ttc8, Actr3, Dbnl, Cdc42, Tmod2, Sorbs3, Add2, Tmeff2, Nck2, Prkn, Fmn1, Nck1, Lmod2, Lima1, Apoa1, Dbn1, Pfn2, Specc1l, Mir21, Prkcq, Vasp,
Abi2, Wnt4, Rnh1, Tacstd2, Fermt2, Swap70, Clasp2, Nckap1, Esam, Wasf3, Arpc2, Oaz3, C3h15orf62, Inpp5k, Plek, Trim27, Abitram, Capza1, Mtss1, Shank1, Eln, Kank1, Tesk1, Wasf2, Add1,
Whamm, Nox4, Kiss1r, Svil, LOC102551431, Vill, Nrp1, Rhpn1, Gmfb, Prkcd, Washc2c, Itgb1bp1, Tac1, Carmil2, Icam1, Dstn, Flii, Eps8, ENSRNOG00000068258, Kank3, Ccdc88a, Cyfip1, Ssh3, Gmfg, Mtor,
Baiap2, Kank2, Frmd7, Scin, Arhgef10l, Arhgap28, Actn2, Alox15, Abl1, 4933400A11Rik, S100a10, Myo1c, Cdc42ep2, Capg, Twf1, Plekhg2, Synpo2l, Ccl24, Magel2, Cotl1, Daam2, Wasf1, Rasa1, Baiap2l1, Cd47,
Cttn, Prkce, Gpr65, Coro2b, Snx9, Ppp1r9a, Shroom2, Dlc1, Arpin, Hip1r, Fchsd1, Tjp1, Sdc4, Shank3, Ccn2, Cfl2, Pdlim4, Phldb2, Pycard, Lats1, Pak1, Ppm1f, Fhod1, Tgfb3, Tsc1,
F2rl1, Arpc5, S1pr1, Pik3r1, Pdxp, Flna, Cyrib, Tacr1, Dlg1, Rac1, Ssh1, Dnai3, Cyfip2, Synpo, Wdr1, Pik3r2, Rgcc, Brk1, Ssh2, Carmil3, Grb2, Arf6, Coro1a, Epha1, Arf1,
Was, Cx3cl1, Kirrel1, Mir138-1, Mtpn
